regulation of saliva secretion
Rattus norvegicus, Gene Ontology annotations

Any process that modulates the frequency, rate or extent of the regulated release of saliva from a cell or a tissue.

Identifier: GO:0046877
Parent terms: is a regulation of digestive system process; is a regulation of body fluid levels; is a regulation of secretion
Regulates: regulates saliva secretion
Child terms with annotated genes: positive regulation of saliva secretion (4); negative regulation of saliva secretion (4)
Aspect: biological process
Evidence codes: IEA electronic annotation; ISO sequence orthology; ISS sequence or structural similarity

Genes annotated directly (2):
- Oprk1 (opioid receptor, kappa 1): involved in, ISS; IEA; ISO
- Fgf10 (fibroblast growth factor 10): involved in, IEA; ISO

Further genes annotated to more specific terms (8):
Rplp1, Aqp1, Ppp3ca, Tifab, LOC100360522, Neurog1, Negr1, Tac4
